Abnormality of female external genitalia
Homo sapiens, DisGeNET, all sources

UMLS: C4021822
Class: Anatomical Abnormality

Score 0.1 to 0.3 (15):
RERE, GABRD, LIG4, PCNT, PDE4D, PRKAR1A, SKI, SRY, ALMS1, CXCR4, KCNAB2, DHH, NSUN2, PRDM16, TWIST2
